Litchfieldella anticariensis FP35 = DSM 16096: curated Gene Ontology annotations
Source: UniProt-GOA
Evidence codes: EXP inferred from experiment

L-serine O-succinyltransferase activity (molecular function, GO:0160210)
- L861_05420 (Serine O-succinyltransferase): enables, EXP PMID:28581482

homoserine O-succinyltransferase activity (molecular function, GO:0008899)
- metXS (Homoserine O-succinyltransferase): enables, EXP PMID:28581482
- L861_05420: enables, EXP PMID:28581482
